# polyclonal

Organism: Homo sapiens
Source: Harmonizome dataset Phosphosite Textmining Biological Term Annotations
Set type: biological term
Association: protein-biological term associations by occurrence of biological term in abstracts of publications describing phosphosite on protein
Measurement: association by text-mining

Genes (69):
KCNE2 TSSK4 CPLX2 AQP2 CPLX1 GSK3B TRHR KRT18 MAP1B IRF4 FABP3 MSN CDX2 PRKCZ ADD2 BIRC5 H1-5 SRC GRIA4 F5 DLG4 EPOR H1-2 CD22 DCLRE1C
GFAP IRS1 GRIA1 BLM MIF CTNND1 BTK CSNK2B GRIN2B GRIA2 TPH2 LAT GRIA3 MAPT CDKN1B BCHE PSMB4 CAMK2B EIF2AK2 PLN GLO1 NOS3 SLC2A4 MYBPC3 ESR1
ADRB2 ADD1 ADCY3 STAT5A TARDBP TNNI3 CD3G GRIN1 TNNT2 AKT1 KDR KCNA4 SLC9A3 CAMK2A TPH1 TP53 ANXA1 NPR3 STAT5B
